glycerol-3-phosphate biosynthetic process
Aspergillus nidulans FGSC A4, Gene Ontology annotations

The chemical reactions and pathways resulting in the formation of glycerol-3-phosphate, a phosphoric monoester of glycerol.

Identifier: GO:0046167
Synonyms: glycerol-3-phosphate anabolism; glycerol-3-phosphate biosynthesis; glycerol-3-phosphate formation; glycerol-3-phosphate synthesis
Parent terms: is a glycerol-3-phosphate metabolic process; is a organophosphate biosynthetic process; is a carbohydrate derivative biosynthetic process
Aspect: biological process
Evidence codes: IBA biological aspect of ancestor

Genes annotated directly (2):
- ANIA_03916 (glycerol kinase): involved in, IBA
- ANIA_05589 (protein gcnA): involved in, IBA
